microRNA set: NONHSAG006772
Species: Homo sapiens
Database: miEAA, NPInter precursor

microRNAs (2):
hsa-mir-181c, hsa-mir-181d
